Organism: Drosophila melanogaster
Source: Gene Ontology annotations
Aspect: cellular component
Evidence codes: EXP inferred from experiment; IBA biological aspect of ancestor; IDA direct assay; IEA electronic annotation

Genes annotated directly (15):
- bocks (bocksbeutel): located in, EXP PMID:15035436; EXP PMID:16439308; EXP PMID:18723885; EXP PMID:24700158; 1 more
- CG14006 (uncharacterized protein): located in, IEA
- CG32795 (uncharacterized protein): is active in, IBA
- CG7655 (uncharacterized protein): located in, IEA
- CG7744 (uncharacterized protein): located in, IEA
- kuk (kugelkern): located in, IDA PMID:16421189
- Lam (Lamin): located in, EXP PMID:16439308; IEA
- LBR (Lamin B receptor): is active in, IBA | located in, IDA PMID:15054108; IEA
- MAN1 (MAN1): located in, EXP PMID:16439308; IEA
- Nemp: located in, IDA PMID:32923640; IEA
- Ote (Otefin): located in, EXP PMID:16439308; EXP PMID:18410727; EXP PMID:22751930; EXP PMID:2517292; 5 more
- schlank (schlank): located in, IDA PMID:26950647
- Sirt1 (Sirtuin 1): is active in, IBA
- Tmem43 (Transmembrane protein 43): is active in, IBA
- Ulp1 (Ulp1): located in, IDA PMID:15294908

GO term: nuclear inner membrane
The inner, i.e. lumen-facing, lipid bilayer of the nuclear envelope.
Identifier: GO:0005637
Synonyms: inner nuclear membrane; nucleus inner membrane
Parent terms: is a organelle inner membrane; is a nuclear membrane
